# MSTO211H PLEURA TenPx39

Organism: Homo sapiens
Source: Enrichr library CCLE Proteomics 2020
Set type: proteins with high abundance in a cell line or tissue by mass spectrometry
Resource: https://portals.broadinstitute.org/ccle

Genes (514):
AAMP AARS1 AATF ABCA1 ABCF3 ACO1 ADAM19 ADAMTS3 ADH5 AFG2A AFG2B AHSA1 AIRIM AJUBA AMBRA1 AMDHD2 AMOTL2 ANAPC1 ANKRD30A ANXA5 AP1S1 AP5Z1 AR ARAF ARHGAP18
ARHGEF28 ARL2 ARL2BP ASAP1 ASMTL ATAD3B ATAD3C ATF5 BABAM2 BAX BCAR1 BCAR3 BCAS3 BCS1L BECN1 BIRC6 BMS1 BOP1 BRF1 BYSL C11orf68 CAMKK1 CAMKV CAPN15 CAPN2
CAPZB CARMIL2 CARNMT1 CASP4 CASP5 CCDC102A CCDC50 CCN1 CCT2 CDH13 CDK5RAP1 CENPV CFAP20 CFL2 CHD9 CHLSN CKAP4 CLCA4 CLK3 CLTC CNOT1 CNOT11 COLEC12 COMMD1 COMMD4
COPRS COPS2 COPS4 COPS5 COPS6 COPS7A CPEB2 CRADD CSRP3 CUL3 CYC1 DCAF8 DDIT3 DDX19A DDX19B DDX20 DDX28 DDX3Y DDX4 DDX47 DEPDC1B DHODH DHX33 DHX37 DIMT1
DIS3L2 DLC1 DNAAF5 DNAJA3 DNAJB4 DNAJC13 DNM1L DNPEP DNTTIP2 DOCK7 DPH5 DRG2 DUS2 DYNC1H1 DYNC1LI2 DYNC2LI1 DYNLT1 ECI2 ECPAS EDC4 EIF2AK2 EIF3B EIF4A1 EIF4A2 EIF4E
EIF4G1 EIF4G3 ELAC2 ELP2 EMP3 ENG EPG5 ESM1 ETF1 EXOC2 EXOC6B FAM114A2 FAM171A1 FAM222B FAM91A1 FARSA FARSB FBXO30 FCF1 FGF2 FLNC FMN2 FOSL1 FPGT FSD1
FST FTO FXR1 FYCO1 GART GATA4 GBE1 GCFC2 GEMIN5 GFM2 GNL2 GNL3 GNPDA2 GOPC GOT2 GPRASP1 GPS1 GPSM1 GRIA1 GRN GSDME GSPT1 GTPBP4 GTPBP6 HABP2
HDLBP HEATR1 HEATR5A HEATR6 HEBP1 HECTD1 HERC4 HK3 HNRNPLL HOXC4 HOXD9 HSF2 HSP90B1 HSPA4L HSPB8 HSPH1 HYI IDNK IFT54 IFT57 IGF2BP2 IL1B IL4I1 IMP3 ITM2A
JMY KANSL3 KARS1 KCNQ5 KIF3A KIF7 KIFC3 KPNA4 KSR1 KYNU LARP1 LARS1 LAS1L LMAN1 LONP2 LOXL2 LPIN1 LRCH2 LRRC14 LRRC40 LRRFIP1 LRRN4 LRSAM1 LSM10 LTBP2
LTN1 MACF1 MAF1 MAGEC2 MAGI2 MAP2K3 MAP2K4 MAP3K2 MAP4K5 MBLAC2 MCFD2 MDN1 ME2 METTL15 METTL3 MIER1 MIOS MKRN3 MME MOCOS MRPL30 MSH2 MSH3 MSH6 MT-ND3
MTMR12 MYBBP1A MYCN MYH1 MYO9B MYOM2 N4BP1 NAA20 NAB1 NACA NAE1 NAGK NAMPT NARS1 NAV3 NCDN NDUFA11 NDUFB11 NDUFB2 NDUFB4 NDUFB5 NDUFB6 NDUFB9 NDUFC2 NDUFS5
NGDN NIFK NIN NLE1 NOB1 NOC2L NOC4L NOL10 NOL11 NOL9 NOMO1 NOP14 NPRL3 NR2F1 NR2F2 NR3C2 NSUN2 NUDT19 NUDT2 NUP88 OAF OSGEPL1 OTX1 PABPC1L PAPPA2
PARS2 PDCL3 PDE4DIP PDF PDGFC PDLIM4 PEAR1 PELO PELP1 PEX26 PEX5L PEX6 PFKM PGM2 PHB2 PIDD1 PIK3C3 PIK3R2 PKD2 PKN1 PKN2 PLEKHG4B PLG PNO1 POLR3G
PPAT PPM1F PPP1CB PPP1R1A PRKD1 PSG6 PSMA1 PSMA2 PSMA3 PSMA4 PSMA6 PSMA7 PSMB1 PSMB2 PSMB3 PSMB4 PSMB5 PSMC2 PSMC5 PSMD11 PSMD12 PSMD13 PSMD14 PSMD2 PTX3
PUM3 PWP2 PXDN PYCR2 QDPR RABGEF1 RABL2B RACK1 RAD17 RAN RAVER2 RBL2 RBM18 RBM19 RBM28 RBP2 RBPMS2 RCL1 RHOT2 RILPL1 RIN1 RIPK2 RIPOR1 RLIG1 RND3
ROGDI RPAP2 RPL11 RPL12 RPLP0 RPP30 RPS15A RPS20 RPS27L RPS3 RPTOR RRAGB RRAGD RRM2B RRP9 RSAD1 RSL1D1 RTCA RUNX1T1 RUVBL1 RUVBL2 RWDD1 SCAMP1 SCARB1 SCRN1
SDAD1 SEC31A SENP3 SENP6 SEPSECS SERINC1 SERPINB2 SERPINB8 SFXN1 SGTB SH3RF3 SKIC2 SKIC3 SLC25A19 SLC25A22 SLC37A4 SLC48A1 SLFN5 SLIT2 SMAD5 SMYD5 SNX6 SOX11 SPATS2 SPEG
SPIRE1 SQSTM1 SSB STAT6 TAMM41 TAOK1 TBC1D15 TBC1D2 TBC1D5 TBC1D9B TBL3 TCHP TCIRG1 TDRD1 TENT4B TFB1M TFF3 TFPI TFR2 THADA THBS2 THSD4 TIMM21 TLR3 TMEM11
TMEM192 TMEM33 TNFRSF10B TNFRSF6B TNIP1 TNPO1 TPM2 TRADD TRAP1 TRAPPC12 TRAPPC6B TRAPPC8 TRIM22 TRIM25 TRIM5 TRIO TRMT13 TRMT5 TSC1 TSC2 TSFM TSR1 TUBB6 TXNRD1 TYW3
UAP1 UBA2 UBA3 UBA6 UBE2E1 UCHL1 UGCG UMPS UQCR10 UQCRC2 UQCRQ UROD USP19 USP36 UTP11 UTP18 UTP20 UTP25 UTP4 UTP6 UXT VAC14 VPS51 WASHC4 WDR18
WDR3 WDR4 WDR43 WDR59 WDR81 XPOT YARS2 YWHAE ZCCHC7 ZFTRAF1 ZNF195 ZNF324 ZNF622 ZNHIT6
